Organism: Xenopus tropicalis
Source: Alliance of Genome Resources disease annotations
Evidence codes: IEA electronic annotation

Associated genes (1):
- prtn3 (proteinase 3): marker via orthology, IEA based on Elane (Rno)

Disease: suppurative periapical periodontitis
Acute or chronic inflammation of tissues surrounding the apical portion of a tooth, associated with the collection of pus, resulting from infection following pulp infection through a carious lesion or as a result of an injury causing pulp necrosis. (Dorland, 27th ed)
Identifier: DOID:2562
Synonyms: apical abscess; apical alveolar abscess; apical alveolar abscesses; Apical Dentoalveolar Abscess; Apical Dentoalveolar Abscesses; Dentoalveolar abscess
Parent terms: is a periapical periodontitis; is a Abscess
